# mmu-miR-2861

Organism: Mus musculus
Source: miRecords validated targets

Validated targets (1):
- Hdac5 (histone deacetylase 5): PMID 19920351
